Organism: Arabidopsis thaliana
Source: Gene Ontology annotations
Aspect: cellular component
Evidence codes: IBA biological aspect of ancestor

Genes annotated directly: part of, IBA (9):
- AT2G07110 (exosome complex exonuclease RRP46-like protein)
- EMB2763 (ribonuclease II family protein)
- RRP45a (ribonuclease PH45A)
- RRP41L (3'-5'-exoribonuclease family protein)
- AT3G46210 (Ribosomal protein S5 domain 2-like superfamily protein)
- CER7 (3'-5'-exoribonuclease family protein)
- RRP4 (ribosomal RNA processing 4)
- RRP41 (3'-5'-exoribonuclease family protein)
- AT1G60080 (3'-5'-exoribonuclease family protein)

GO term: cytoplasmic exosome (RNase complex)
A ribonuclease complex that has 3-prime to 5-prime processive hydrolytic exoribonuclease activity producing 5-prime-phosphomonoesters. Participates in a multitude of cellular RNA processing and degradation events preventing nuclear export and/or translation of aberrant RNAs. Restricted to processing linear and circular single-stranded RNAs (ssRNA) only. RNAs with complex secondary structures may have to be unwound or pre-processed by co-factors prior to entering the complex, esp if the 3-prime end is structured.
Identifier: GO:0000177
Synonyms: cytoplasmic exosome (ribonuclease complex); cytoplasmic exosome multienzyme ribonuclease complex; prokaryotic exosome multienzyme ribonuclease complex
Parent terms: is a exosome (RNase complex); part of cytoplasm
